Organism: Danio rerio
Source: FishEnrichr library GO Biological Process 2018
Set type: genes annotated to a Gene Ontology biological process

Genes (53):
- lyn (LYN proto-oncogene, Src family tyrosine kinase)
- ephb2a (eph receptor B2a)
- efna1a (ephrin A1a)
- pik3r1 (phosphoinositide-3-kinase, regulatory subunit 1 (alpha))
- foxo1b (forkhead box O1 b)
- ephb4a (eph receptor B4a)
- ext2 (exostosin glycosyltransferase 2)
- irs2b (insulin receptor substrate 2b)
- fes (FES proto-oncogene, tyrosine kinase)
- bdnf (brain derived neurotrophic factor)
- flt4 (fms related receptor tyrosine kinase 4)
- blk (BLK proto-oncogene, Src family tyrosine kinase)
- blnk (B cell linker)
- gata3 (GATA binding protein 3)
- bcar1 (BCAR1 scaffold protein, Cas family member)
- ntf3 (neurotrophin 3)
- itk (IL2 inducible T cell kinase)
- fyna (FYN proto-oncogene, Src family tyrosine kinase a)
- gng2 (G protein subunit gamma 2)
- ccbe1 (collagen and calcium binding EGF domains 1)
- gh1 (growth hormone 1)
- efnb3a (ephrin B3a)
- vegfab (vascular endothelial growth factor Ab)
- plat (plasminogen activator, tissue)
- fgfbp1a (fibroblast growth factor binding protein 1a)
- kl (klotho)
- efna5a (ephrin A5a)
- pdgfaa (platelet-derived growth factor alpha polypeptide a)
- yes1 (YES proto-oncogene 1, Src family tyrosine kinase)
- pdgfba (platelet derived growth factor subunit Ba)
- fgfr1a (fibroblast growth factor receptor 1a)
- ptk2bb (protein tyrosine kinase 2 beta, b)
- irs2a (insulin receptor substrate 2a)
- yrk (Yes-related kinase)
- efna2a (ephrin A2a)
- si:ch211-167j9
- fgfr1b (fibroblast growth factor receptor 1b)
- fer (fer tyrosine kinase)
- btk (Bruton tyrosine kinase)
- foxo1a (forkhead box O1 a)
- cnpy1 (canopy FGF signaling regulator 1)
- efnb3b (ephrin B3b)
- ghrb (growth hormone receptor b)
- pdgfab (platelet-derived growth factor alpha polypeptide b)
- vegfbb (vascular endothelial growth factor Bb)
- pdgfbb (platelet derived growth factor subunit Bb)
- cass4 (Cas scaffold protein family member 4)
- igfbp3 (insulin like growth factor binding protein 3)
- vegfba (vascular endothelial growth factor Ba)
- angpt1 (angiopoietin 1)
- efna1b (ephrin A1b)
- ptk2ba (protein tyrosine kinase 2 beta, a)
- vegfaa (vascular endothelial growth factor Aa)

Gene set: abl2
